Ganglioside GT2 (d18:1/18:1(9Z))
Homo sapiens, Harmonizome dataset HMDB Metabolites of Enzymes

Link: http://www.hmdb.ca/metabolites/HMDB12042
Set type: metabolite
Association: protein-metabolite associations by manual literature curation
Measurement: association by literature curation

Genes (39):
NPC2, PIGX, PIGO, PIGM, CD1D, PIGB, CPTP, GLTP, GPAA1, PLEKHA8, PIGH, PIGS, GBGT1, PIGV, PIGF, PIGZ, PIGT, CD1A, CD1E, PIGA, PIGP, PIGU, CD1C, PIGN, PIGY,
PIGC, PIGK, PIGW, PIGG, GM2A, PIGL, B3GALT5, GBA2, CD1B, LBP, PIGQ, B3GNT5, PLEKHA8P1, GLTPD2
